transcription elongation factor complex
Candida albicans SC5314, Gene Ontology annotations

Any protein complex that interacts with RNA polymerase II to increase (positive transcription elongation factor) or reduce (negative transcription elongation factor) the rate of transcription elongation.

Identifier: GO:0008023
Parent terms: is a nuclear protein-containing complex; part of nucleoplasm
Child terms with annotated genes: cyclin/CDK positive transcription elongation factor complex (4); Cdc73/Paf1 complex (4); DSIF complex (2); FACT complex (2); elongin complex (1)
Aspect: cellular component
Evidence codes: IBA biological aspect of ancestor; IGI genetic interaction

Genes annotated directly (3):
- CAALFM_CR05910WA (uncharacterized protein): part of, IBA
- SPT6 (chromatin-remodeling histone chaperone): part of, IBA
- CDC68 (chromatin-remodeling protein): part of, IGI with SGD:S000003175 PMID:12420162

Further genes annotated to more specific terms (12):
- ELC1 (elongin C)
- CAALFM_C302260CA (cyclin-dependent serine/threonine protein kinase)
- CDC73 (Cdc73p)
- BUR2 (Bur2p)
- CAALFM_C210700CA (uncharacterized protein)
- CAALFM_C104090CA (uncharacterized protein)
- CAALFM_C208630CA (uncharacterized protein)
- POB3 (FACT complex subunit)
- CTR9
- SPT5 (transcription elongation factor)
- RTF1 (Rtf1p)
- SPT4
